Organism: Homo sapiens
Source: Enrichr library Rummagene kinases
Set type: gene sets mined from supplementary tables of open-access papers
Resource: https://rummagene.com/

Genes (105):
ABCA1, ARIH2, ATP2C2, BABAM1, CALML3, CAMK2G, CASP7, CASQ2, CCDC18, CCDC73, CDKN1C, CELSR1, CHSY1, CIRBP, DDIT4L, DECR2, DHX34, DLX1, DUSP12, ELP6, ENO1, ENY2, EPC2, ERN1, EYA4,
EZR, FANCM, FBN1, FBXO4, FNBP4, GABRA6, GAK, GLCCI1, GNA14, GSTZ1, HEBP2, IFNA1, IFNA10, IFNA13, IFNA14, IFNA16, IFNA17, IFNA2, IFNA21, IFNA4, IFNA5, IFNA6, IFNA7, IFNA8, IFNE,
IFT52, ITFG2, KCTD14, LMNA, LRRC17, LYRM7, MAEL, MCAT, MID1, MRPL22, MTA2, MYADML2, NEK9, NMU, NSUN3, NT5M, NTAN1, PEG10, PET100, PGAM2, PHAX, PHF21B, POU6F1, RAD18, RAE1,
RANBP3L, RCOR3, REXO1, RPL24, RPL27A, RPL7A, RPS10, RPS11, SEC14L5, SEMA4C, SLC16A9, SLC25A27, SLC30A1, SNRPG, SNRPGP15, SNU13, SUCO, TCERG1, TESC, THEM6, TIE1, TIGD3, TMEM258, TPD52L1, TRAPPC2L,
TWF1, TXLNA, TXNIP, UFC1, ZC3H6

Gene list: PMC7393105-42003 2020 1124 MOESM6 ESM.xlsx-genes Down Newborn MET-humanASD-Gene Symbol MET
Study: PMC7393105
